Nil-Deshwar neurodevelopmental syndrome
Homo sapiens, Rat Genome Database disease ontology annotations

A syndrome characterized by a range of congenital anomalies and central nervous system dysfunction, including global developmental delay, feeding difficulties, hypotonia, and impaired intellectual development that has material basis in heterozygous mutation in the DOT1L gene on chromosome 19p13.

Identifier: DOID:0070652
Parent terms: is a autosomal dominant disease; is a syndrome; is a Neurodevelopmental Disorders
Evidence codes: IAGP association of genotype and phenotype

Genes annotated directly (1):
- DOT1L (DOT1 like histone lysine methyltransferase): IAGP from ClinVar; IAGP from OMIM; IAGP from ClinVar PMID:25741868; 1 more
